GO term: organelle membrane contact site
Species: Saccharomyces cerevisiae S288C
Database: Gene Ontology annotations
Description: A zone of apposition between the membranes of an organelle with another membrane, either another membrane of the same organelle, a membrane of another organelle, or the plasma membrane. Membrane contact sites (MCSs) are structured by bridging complexes. They are specialized for communication, including the efficient traffic of small molecules such as Ca2+ ions and lipids, as well as enzyme-substrate interactions.
Identifier: GO:0044232
Synonyms: MCS
Parent terms: is a cellular anatomical structure; part of organelle
Child terms with annotated genes: mitochondria-associated endoplasmic reticulum membrane contact site (16); mitochondrial crista junction (6); mitochondrial inner-outer membrane contact site (3); nucleus-vacuole junction (22); endoplasmic reticulum-vacuole membrane contact site (3); vacuole-isolation membrane contact site (9); endoplasmic reticulum-plasma membrane contact site (12); peroxisomal-mitochondrial contact site (2); vacuole-mitochondrion membrane contact site (15)
Aspect: cellular component
Evidence codes: IDA direct assay

Genes annotated directly (5):
- CNM1 (Cnm1p): is active in, IDA PMID:34694322
- VPS13 (membrane morphogenesis protein VPS13): is active in, IDA PMID:27280386
- ARF1 (Arf family GTPase ARF1): is active in, IDA PMID:37400497
- ATG2 (Atg2p): is active in, IDA PMID:41805856
- PEX30 (peroxisome biogenesis protein): is active in, IDA PMID:40407417

Further genes annotated to more specific terms (72):
AGC1, ALE1, ATG1, ATG13, ATG14, ATG16, ATG17, ATG5, ATG8, AVT4, CMR2, CQD1, CSF1, CVM1, CVM2, FMP27, FZO1, GEM1, HOB2, IST2, LAM4, LAM5, LAM6, MDM1, MDM10,
MDM12, MDM34, MDM36, MIC10, MIC12, MIC19, MIC26, MIC27, MIC60, MLG1, MMM1, MNR2, NSG1, NSG2, NUM1, NVJ1, NVJ2, NVJ3, OM14, OSH6, OSH7, PDR16, PEX31, PEX34, PHO91,
POR1, SAR1, SCS2, SHR5, STT4, SWH1, TCB1, TOM70, VAC8, VAM6, VHC1, VMA2, VNX1, VPS15, VPS30, VPS34, YPF1, YPK9, YPT35, YPT7, YSP2, YVC1
